Structure: keratinocyte
Species: Danio rerio
Database: Alliance of Genome Resources curated wild-type expression
Description: An epidermal cell which synthesizes keratin and undergoes a characteristic change as it moves upward from the basal layers of the epidermis to the cornified (horny) layer of the skin. Successive stages of differentiation of the keratinocytes forming the epidermal layers are basal cell, spinous or prickle cell, and the granular cell.
Identifier: ZFA:0009158
Synonyms: keratinocytes
Parent terms: is a anatomical entity; is a keratin accumulating cell
Aspect: zebrafish anatomy

Genes expressed here (17):
- cdh1 (cadherin 1, type 1, E-cadherin (epithelial)): (Pharyngula:Prim-5, immunohistochemistry) PMID:17728346
- churc1 (churchill domain containing 1): (Segmentation:10-13 somites, RNA in situ) PMID:17521969
- cyp1a (cytochrome P450, family 1, subfamily A): (Larval:Day 5, RNA in situ) PMID:12151636
- f2rl1.1 (F2R like trypsin receptor 1, tandem duplicate 1): (Adult, RT-PCR) PMID:34624042
- foxe1 (forkhead box E1): (Juvenile:Days 45-89, immunohistochemistry) PMID:36994096
- krt1-19e (keratin, type 1, 19e): (Adult, RT-PCR) PMID:34624042
- pkd2 (polycystic kidney disease 2): (Adult, RT-PCR) PMID:23943873
- tp63 (tumor protein p63): (Segmentation:20-25 somites, RNA in situ) PMID:19757382; (Segmentation:5-9 somites, RNA in situ) PMID:19757382; 2 more
- trpa1a (transient receptor potential cation channel, subfamily A, member 1a): (Adult, RT-PCR) PMID:23943873
- trpc6a (transient receptor potential cation channel, subfamily C, member 6a): (Adult, RT-PCR) PMID:23943873
- trpm2 (transient receptor potential cation channel, subfamily M, member 2): (Adult, RT-PCR) PMID:23943873
- trpm4a (transient receptor potential cation channel, subfamily M, member 4a): (Adult, RT-PCR) PMID:23943873
- trpm5 (transient receptor potential cation channel, subfamily M, member 5): (Adult, RT-PCR) PMID:23943873
- trpm7 (transient receptor potential cation channel, subfamily M, member 7): (Adult, RT-PCR) PMID:23943873
- trpv1 (transient receptor potential cation channel, subfamily V, member 1): (Adult, RT-PCR) PMID:23943873
- trpv4 (transient receptor potential cation channel, subfamily V, member 4): (Adult, RT-PCR) PMID:23943873
- trpv6 (transient receptor potential cation channel, subfamily V, member 6): (Adult, RT-PCR) PMID:23943873
